GO term: neuron intrinsic apoptotic signaling pathway in response to oxidative stress
Species: Bos taurus
Database: Gene Ontology annotations
Description: The series of molecular signals in which an intracellular signal is conveyed to trigger the apoptotic death of a neuron. The pathway is induced in response to oxidative stress, a state often resulting from exposure to high levels of reactive oxygen species, and ends when the execution phase of apoptosis is triggered.
Identifier: GO:0036480
Parent terms: is a intrinsic apoptotic signaling pathway in response to oxidative stress; part of neuron apoptotic process
Aspect: biological process
Evidence codes: IEA electronic annotation

Genes annotated directly (1):
- DAXX (death domain associated protein): involved in, IEA
